# clathrin-coated vesicle cargo loading, AP-3-mediated

Organism: Homo sapiens
Source: Harmonizome dataset GO Biological Process Annotations 2023
Set type: biological process
Association: gene-biological process associations from curated gene annotations
Measurement: association by literature curation

Genes (7):
AP3B1, AP3B2, AP3D1, AP3M1, AP3M2, AP3S1, AP3S2

Link: http://amigo.geneontology.org/amigo/term/GO_0035654
